Organism: Homo sapiens
Source: miEAA, miRTarBase mature

microRNAs (12):
hsa-miR-1237-5p hsa-miR-1908-5p hsa-miR-3195 hsa-miR-328-5p hsa-miR-3960 hsa-miR-4479 hsa-miR-4488 hsa-miR-4697-5p hsa-miR-663a hsa-miR-6787-5p hsa-miR-6885-5p hsa-miR-8072

microRNA set: VGF
